Organism: Homo sapiens
Source: miEAA, miRTarBase mature

microRNAs (16):
hsa-miR-1-3p, hsa-miR-186-5p, hsa-miR-320a-3p, hsa-miR-320c, hsa-miR-320d, hsa-miR-329-3p, hsa-miR-362-3p, hsa-miR-3941, hsa-miR-409-5p, hsa-miR-466, hsa-miR-4672, hsa-miR-4719, hsa-miR-603, hsa-miR-676-5p, hsa-miR-8485, hsa-miR-9-3p

microRNA set: GNAI1
